# transcription export complex

Organism: Danio rerio
Source: Gene Ontology annotations
Aspect: cellular component
Evidence codes: IBA biological aspect of ancestor

The transcription export (TREX) complex couples transcription elongation by RNA polymerase II to mRNA export. The complex associates with the polymerase and travels with it along the length of the transcribed gene. TREX is composed of the THO transcription elongation complex as well as other proteins that couple THO to mRNA export proteins. The TREX complex is known to be found in a wide range of eukaryotes, including S. cerevisiae and metazoans.

Genes annotated directly (1):
- thoc6 (THO complex 6): part of, IBA

Further genes annotated to more specific terms (4):
thoc1 thoc2 thoc5 thoc7

Identifier: GO:0000346
Synonyms: TREX complex
Parent terms: is a nuclear protein-containing complex
Child terms with annotated genes: THO complex part of transcription export complex (4)
